# developmental and epileptic encephalopathy 41

Organism: Mus musculus
Source: Alliance of Genome Resources disease annotations
Evidence codes: IEA electronic annotation

A developmental and epileptic encephalopathy characterized by onset in the first days or weeks of life of seizures, severely impaired psychomotor development, and brain anomalies including delayed myelination, thin corpus callosum, and cerebral atrophy that has material basis in heterozygous mutation in the SLC1A2 gene on chromosome 11p13.

Associated genes (1):
- Slc1a2 (solute carrier family 1 (glial high affinity glutamate transporter), member 2): implicated via orthology, IEA based on Eaat2 (Dme), SLC1A2 (Hsa), slc1a2b (Dre)

Identifier: DOID:0080442
Synonyms: DEE41; early infantile epileptic encephalopathy 41; EIEE41; SLC1A2-related condition
Parent terms: is a early infantile epileptic encephalopathy; is a autosomal dominant disease; is a developmental and epileptic encephalopathy
